CRTC3 (Homo sapiens): relations recorded in curated interaction databases

CRTC3 interacts with ACE2 (BioGRID) [PMID 37499664]; BRAF (BioGRID) [PMID 33961781]; CA13 (IntAct/BioGRID) [PMID 32296183]; CBY1 (IntAct/BioGRID) [PMID 27173435]; CENPJ (IntAct/BioGRID) [PMID 26496610, 26638075]; CFAP97 (IntAct/BioGRID) [PMID 26496610]; CGN (IntAct/BioGRID) [PMID 27173435]; CLTC (IntAct/BioGRID) [PMID 26496610]; DCAF7 (IntAct/BioGRID) [PMID 27173435]; DTX2 (BioGRID) [PMID 35198878]; EGLN3 (IntAct/BioGRID) [PMID 26972000]; EWSR1 (BioGRID) [PMID 24999758]; GTSE1 (IntAct/BioGRID) [PMID 26496610]; HCCS (IntAct/BioGRID) [PMID 26496610]; HDAC2 (BioGRID) [PMID 30737378]; HSPA5 (IntAct/BioGRID) [PMID 26496610]; INS (BioGRID) [PMID 32457219]; KCTD3 (IntAct/BioGRID) [PMID 27173435]; KIAA1549 (BioGRID) [PMID 33961781]; KIF13B (IntAct/BioGRID) [PMID 27173435]; KIF14 (BioGRID) [PMID 31586073]; KLHL12 (IntAct/BioGRID) [PMID 27107012]; KSR1 (IntAct/BioGRID) [PMID 27173435]; LRP8 (IntAct/BioGRID) [PMID 26496610]; LRRC73 (BioGRID) [PMID 33961781].
CRTC3 interacts with MAGEA10 (IntAct/BioGRID) [PMID 26186194, 28514442, 33961781]; MAPK8 (IntAct/BioGRID) [PMID 26496610]; MCM2 (BioGRID) [PMID 25963833]; MDM2 (BioGRID) [PMID 27362806]; NEDD1 (BioGRID) [PMID 23443559]; NEDD4L (BioGRID) [PMID 29505301]; NUP35 (BioGRID) [PMID 32344865]; PCDHB15 (IntAct/BioGRID) [PMID 26496610]; PCNA (IntAct) [PMID 26030842]; PLEKHA4 (BioGRID) [PMID 31091453]; POLD1 (IntAct/BioGRID) [PMID 26496610]; RIGI (BioGRID) [PMID 32513696]; RNF113A (BioGRID) [PMID 35819319]; S100A2 (BioGRID) [PMID 33961781]; S100P (BioGRID) [PMID 33961781]; SCYL1 (BioGRID) [PMID 22863883]; SFN (IntAct/BioGRID) [PMID 36931259]; SIK2 (BioGRID) [PMID 29211348]; TLE3 (BioGRID) [PMID 37689310]; TRIM25 (BioGRID) [PMID 29117863]; VAMP3 (BioGRID) [PMID 35271311]; XPO1 (BioGRID) [PMID 26673895]; YAP1 (IntAct/BioGRID) [PMID 35044719]; YWHAB (IntAct/BioGRID) [PMID 24255178, 28514442, 33961781, 35271311, 36931259]; YWHAE (IntAct/BioGRID) [PMID 35271311, 36931259].
CRTC3 interacts with YWHAG (IntAct/BioGRID/HPRD) [PMID 15324660, 20936779, 28514442, 33961781, 35271311, 36931259]; YWHAH (IntAct/BioGRID) [PMID 28514442, 33961781, 35271311, 36931259]; YWHAQ (IntAct/BioGRID) [PMID 28514442, 33961781, 36931259]; YWHAZ (IntAct/BioGRID) [PMID 35271311, 36931259]; ZBTB21 (IntAct/BioGRID) [PMID 27173435]; ZNF449 (BioGRID) [PMID 27362806]; ZRANB1 (BioGRID) [PMID 35944360].